Organism: Homo sapiens
Source: Gene Ontology annotations
Aspect: molecular function
Evidence codes: IDA direct assay

Genes annotated directly (2):
- CCDC6 (coiled-coil domain containing 6): enables, IDA (part of positive regulation of SCF-dependent proteasomal ubiquitin-dependent catabolic process; has input PPP2CA; has input FBXO42) PMID:41986709
- CHIC2 (cysteine rich hydrophobic domain 2): enables, IDA PMID:36108743

Further genes annotated to more specific terms (22):
SPAG9, DUSP19, DDB1, IQGAP1, AKAP13, MAPK8IP2, CUL4B, MAP2K1, KSR2, MAPK8IP1, KSR1, MAP2K2, CUL3, CUL1, CUL9, CUL7, CUL4A, SH3RF1, CUL2, SKP1, MAPK8IP3, CUL5

GO term: protein complex scaffold activity
A structural molecule activity of a protein-containing complex component that serves to hold the complex together. Protein complex scaffolds are integral members of complexes.
Identifier: GO:0140378
Synonyms: protein-complex scaffolding activity; protein-containing complex scaffold activity
Parent terms: is a structural molecule activity
Child terms with annotated genes: MAP kinase scaffold activity (12); ubiquitin ligase complex scaffold activity (10)
